Organism: Homo sapiens
Source: Enrichr library DepMap CRISPR GeneDependency CellLines 2023
Set type: genes whose CRISPR knockout reduces the fitness of a cancer cell line
Resource: https://depmap.org/

Genes (266):
ACD, AMY2A, ANP32E, AP3S1, ARID1B, ARL4D, ARMC10, ATP23, ATP5MC1, ATP5PF, ATXN2, BARD1, BCAP31, BET1, BMF, BRCA1, BRCA2, BRD1, BRD7, BRI3, BTAF1, C17orf58, C1QTNF1, C2CD4D, CA5A,
CATSPER1, CD101, CDIN1, CDS2, CEP131, CEP152, CEP43, CEP68, CEPT1, CFAP97D1, CIMAP3, CIT, CLK2, CNOT9, COG2, COX6C, CPAMD8, CRAMP1, CTBP2, DCAF6, DCAKD, DDA1, DEPDC1, DHRS4, DICER1,
DIDO1, DIPK1A, DMRTA2, DPM2, DRAP1, DROSHA, DUSP3, ELOA, EMID1, EP300, EPOP, EXOC8, EXTL2, F3, FAAP100, FAF2, FAM50A, FMNL1, FOXO3, GCSH, GOLGA6D, GOLGA6L6, GOLGA8M, GON4L, GTSE1,
H1-2, H2AC21, H2AC7, H2AC8, H3-4, HAPLN2, HMGN1, HNRNPA1L2, HOXC10, HSD11B2, HSPB9, HUS1, IPO5, IRS2, ISL1, ITGAV, ITM2B, KCNA10, KCND3, KIF14, KMT2D, KNTC1, KRAS, KRTAP10-9, LAGE3,
LAPTM4B, LARP6, LDB1, LENG8, LGALS9B, LIMD2, LIN54, MARCHF5, MARCHF9, MDM2, MED10, MED15, MED19, MEMO1, METTL15, MFSD11, MICOS10, MLX, MRPL50, MRPS6, MSI2, MT1G, MT1X, MT2A, MXRA7,
MYBL2, MYCN, MZT2A, NAA30, NASP, NDE1, NDUFA13, NDUFA2, NDUFA6, NDUFB4, NDUFS2, NFE2L3, NISCH, NME2, NONO, NPB, NT5C, NUTM2A, NXT1, OLFML3, OPN4, OR1D5, OR1E2, OR2T2, OR4D1,
OR4K1, OR4N2, OR7G2, P3H4, PARS2, PCM1, PCNT, PCSK9, PHOX2A, PIAS1, PIGH, PIK3CA, PLEKHM1, POGZ, POU2F1, PPM1D, PRKRIP1, PROCA1, PRRC2A, PSMD9, PSRC1, PSTK, PTK2, PTMS, PTOV1,
PYURF, RBM10, RCC1L, RELA, RFC1, RHBDF1, RHOF, RNF168, RPE65, RPL22L1, RPP25L, RRAD, RSPH9, RSRC2, RTTN, SCAF1, SCAND1, SDHAF1, SETD2, SHOC2, SINHCAF, SLC16A1, SLC25A10, SLC25A20, SLC25A38,
SLC25A5, SLC35A1, SLC38A12, SLC39A10, SLC71A1, SLX9, SMARCA4, SMG8, SMIM7, SOS1, SPICE1, SPPL2C, SPTSSA, SRD5A3, SRRM2, SSBP3, SUGP2, TACC3, TADA1, TADA2A, TAF13, TCERG1, TEDC1, TEDC2, TFAP2B,
TGFBR1, THAP5, TIE1, TMED5, TMEM167A, TMEM230, TMEM61, TMSB10, TOR2A, TPRKB, TRIM46, TRIM61, TSPYL5, TUBD1, TUBE1, TUBG2, TWF1, TXK, TYRO3, UBE2H, UBR5, UQCC2, UQCRQ, USE1, VOPP1,
VPS16, VTI1B, WAPL, WDR26, WDR73, WHAMM, WNK4, WSB2, XRCC2, XRCC4, YPEL1, ZFPM1, ZFR, ZNF687, ZRANB2, ZW10

Gene set: COGN278
